IRE1-mediated unfolded protein response
Candida albicans SC5314, Gene Ontology annotations

The series of molecular signals mediated by the endoplasmic reticulum stress sensor IRE1 (Inositol-requiring transmembrane kinase/endonuclease). Begins with activation of IRE1 in response to endoplasmic reticulum (ER) stress, and ends with regulation of a downstream cellular process, e.g. transcription. One target of activated IRE1 is the transcription factor HAC1 in yeast, or XBP1 in mammals; IRE1 cleaves an intron of a mRNA coding for HAC1/XBP1 to generate an activated HAC1/XBP1 transcription factor, which controls the up regulation of UPR-related genes. At least in mammals, IRE1 can also signal through additional intracellular pathways including JNK and NF-kappaB.

Identifier: GO:0036498
Synonyms: endoplasmic reticulum unfolded protein response; IRE1 signaling; IRE1 branch of UPR; UPR signaling by IRE1 stress sensor
Parent terms: is a endoplasmic reticulum unfolded protein response
Aspect: biological process
Evidence codes: IBA biological aspect of ancestor; IEA electronic annotation; IMP mutant phenotype

Genes annotated directly (2):
- IRE1 (bifunctional endoribonuclease/protein kinase): acts upstream of or within, IMP PMID:33403715; IEA | involved in, IBA
- KAR2 (Hsp70 family ATPase): acts upstream of or within, IEA
